# LGD-5552

Organism: Homo sapiens
Source: Probes & Drugs

Targets (4):
- AR (androgen receptor): cellular pActivity 6.04
- NR3C1 (nuclear receptor subfamily 3 group C member 1): cellular pActivity 8.62
- NR3C2 (nuclear receptor subfamily 3 group C member 2): cellular pActivity 6.83
- PGR (progesterone receptor): cellular pActivity 6.06
